# NFXL1 (nuclear transcription factor, X-box binding like 1)

Organism: Homo sapiens
Source: ChEA3 tissue library, osteoblast
Content: genes co-expressed with the factor in samples of this tissue

Co-expressed genes (300):
LYSMD3, SEC24A, SEC23IP, CLINT1, POGLUT2, PABPC4L, ARFGAP3, TMEM263, ZNF561, LRRC1, MORF4L2, SEC23A, ZC3H7A, SMARCA1, GOLPH3, MCU, NEXN, TTPAL, SUPT20H, NMD3, CDK8, HIF1A, TDG, PALLD, KDELR3,
OSTC, KDELR2, FNBP1L, CCDC186, PANK1, USO1, SNX6, ZNF518B, GPHRA, NREP, COPB1, EFNB2, SMC5, ALDH18A1, UBFD1, RSPRY1, EFCAB10, NEDD9, COPB2, SPOP, LARP1B, ELOVL5, PJA1, SSR1, PPP1R15B,
MB21D2, TRMT10A, OTUD6B, SLC10A7, ATP7B, CNST, ABHD17B, SERP1, CDIN1, WRN, TENT4B, PEAR1, OSBPL9, LAMB1, FOXN3, PGM3, ZFP69B, COG3, SNX4, HEATR3, TUSC3, SH3GLB1, RP11-413E6.11, PDXDC1, MCEE,
ARF4, SMIM13, MARCHF5, RWDD3, UBE2J1, TES, ABRAXAS2, MAGED2, DCPH1, MKRN2, NACC2, PRICKLE1, MAML2, HDX, UBP1, MSL3B, PAWR, GPR180, PRRC1, POSTN, ZNF569, MIER3, ROR1, OSBP, TP53I11,
EPS8, PRMT9, PPP2R5E, TFG, PHTF2, TPM2, ATP11C, SEC24D, RARB, ZNF354A, ARMC8, ITCH, VCPKMT, GOLGA5, TRMT13, SEPTIN2, TSPAN12, ZNF24, SEC24B, CDC73, C5orf24, PCDH7, KCTD20, AKAP5, CTNND1,
ARCN1, PDLIM5, AKIRIN1, MED14, PIAS3, LSM14A, CBLL1, ZSCAN9, MTMR2, AP5M1, SNAP23, SHTN1, ZNF547, ALDH1B1, DNM1L, ZNF275, DNAJB6, LSM11, SACS, MTCL1, LASP1, IREB2, JAZF1, CDC42SE2, FAM220A,
ZBTB18, PCDH9, TMEM167A, FBXW11, CTD-2514C3.1, ALPL, PXDN, FERMT2, TRAPPC6B, CCDC126, ADAMTS12, SULT1E1, SNTB2, RIOK2, SRSF8, SS18, ZNF222, FAR2P2, RCN1, MSL3, PURG, PRKAA1, PCSK7, TPM1, PPP3CB,
NOL4L, LRRC7, MAGED4B, ZNF146, ZNF597, THOC2, ENDOD1, SHLD3, TENT5B, SCFD1, POLR1F, COL5A2, CCNT2, RIOX2, TGDS, ARL5B, ZBTB33, SLMAP, CNN3, BBS7, CDR2, SERPINA3, SIKE1, LTN1, PLEKHF2,
CRY1, VCL, PRKAB2, MAPK11, OPN3, ACTA2, CMTM6, PUS3, RP11-210N13.1, PLK2, MAP3K7, RC3H2, KIF2A, DIS3, GLIPR1, HMG20A, ACTN1, LIG4, ZNF112, SRP54, DCAF13, L3HYPDH, NLK, MTMR10, RP11-589M4.4,
SS18L1, CNOT11, RAP1GDS1, MAP2K4, ZSCAN21, COG5, TEX2, MYH10, BUD13P1, CILK1, CUL5, TMEM131L, PTGFRN, FAM218A, ZBTB6, ZNF260, TNFAIP1, GOLT1B, LYSMD1, CLIC4, SH3BGRL, RYK, RP11-359E7.3, COG6, RBM41,
CHSY3, ZNF711, KIF5B, FARP2, ACTR2, PCDHGA3, AHCTF1, REEP3, DIMT1, TSLIG3A, SH3BGRL2, PPP1R12A, WDFY1, RBM46, CORIN, MAP10, JRKL, C10orf88, SLC30A5, GPHRB, CAV2, MAGED1, CD2AP, VEZT, GORASP2,
PSME4, MED23, SIAH2, EMB, UTP14C, PAK2, HSPA8P4, TAGLN, LARP4, ZNF420, CCDC174, PLS3, AC084219.2, POLR3B, PIAS1, AC008155.2, TOMM70, FAM114A2, STK39, INTS6L, PAQR3, NUS1, XBP1, RAB2A, ASIC1
